# ATbp ((A+T)-stretch binding protein)

Organism: Drosophila melanogaster
Source: GTRD 18.06
Method: at least one ChIP-seq meta-cluster of the factor in the promoter, -1000 to +100 bp from the transcription start site

Bound genes (155):
amon, AMPdeam, aralar1, asRNA:CR44512, asRNA:CR46005, axed, bbg, bbx, C901, Ca-alpha1T, Cad96Cb, CBP, CG1146, CG11892, CG12075, CG12643, CG13501, CG13510, CG13511, CG13921, CG14853, CG15172, CG15927, CG1607, CG16762,
CG16956, CG17122, CG17349, CG18128, CG18622, CG2187, CG2930, CG2961, CG31174, CG31431, CG32115, CG32191, CG32196, CG32767, CG3376, CG34355, CG34417, CG42353, CG42565, CG42784, CG43325, CG43326, CG43850, CG45064, CG45065,
CG4586, CG46310, CG4829, CG5004, CG5254, CG5535, CG5541, CG5910, CG6415, CG7694, CG8420, CG9522, CG9815, CG9981, chas, Cnep1r2, CngA, cpo, Cpr65Av, Cyt-c1L, dnc, Dpp10, Duox, E(z), eIF2Bbeta,
FBgn0019643, FBgn0259700, fray, fusl, GAPcenA, Gprk2, Gs2, GstE1, GstE10, hebe, Hr51, Irk1, Jheh1, jp, Kah, Kal1, Kank, Karl, l(1)G0320, lncRNA:CR31840, lncRNA:CR32660, lncRNA:CR33218, lncRNA:CR34335, lncRNA:CR42657, lncRNA:CR42794,
lncRNA:CR43399, lncRNA:CR43716, lncRNA:CR44263, lncRNA:CR44619, lncRNA:CR44651, lncRNA:CR45111, lncRNA:CR45377, lncRNA:CR45541, lncRNA:CR45954, lncRNA:yar, Mad, Mal-A5, mbl, Mec2, Moe, nej, Nepl19, Nepl20, org-1, OtopLa, out, Pde6, pdgy, ph-p, pigs,
pip, PNPase, ppk27, prage, Ptpmeg2, Rdh1, Reph, Rok, RpS19a, RpS28b, Samuel, sdt, Setd3, sff, sls, Sodh2, Spn, Sptr, stops, Syx4, t-cup, Timp, tmod, Tob, tRNA:Ile-AAT-1-9,
Trpm, Tsp5D, twz, Ugalt, yin
